# axonal spine (GO:0044308)

Organism: Mus musculus
Source: miEAA, GO Annotations indirect mature

microRNAs (13):
mmu-miR-34b-5p, mmu-miR-136-5p, mmu-let-7b-5p, mmu-miR-374b-5p, mmu-miR-362-5p, mmu-miR-361-5p, mmu-miR-181a-5p, mmu-miR-340-5p, mmu-miR-297a-5p, mmu-miR-223-3p, mmu-miR-7b-5p, mmu-miR-149-5p, mmu-miR-758-3p
